# ZNF396 (zinc finger protein 396)

Organism: Homo sapiens
Source: ChEA3 tissue library, urinary
Content: genes co-expressed with the factor in samples of this tissue

Co-expressed genes (300):
LINC03042 NEK5 RNF115 CTD-2521M24.4 PRSS40A RP11-58E21.1 SPN TCF23 CEACAM8 OR7D2 GPR82 FFAR4 LRRD1 CIBAR1P2 SLC26A8 LRRC57 RP11-339B9.1 RP3-499B10.3 CTRC KCNG4 RP11-809N15.3 WDR93 RP11-15G8.1 C5AR2 NAP1L6P
BNIP3P28 SVOP ABHD18 DNAAF1 IL12RB1 CNR2 MKRN9P ZC3H12D MTFMT TMEM266 IGHVII-20-3 ETFBKMT CEACAM22P LY9 MEFV NLRP12 RP11-483G21.3 INGX ZNF556 XPNPEP3 ABHD1 RBM22P2 TMEM239 FLT3LG LILRA2
RPS6KA5 RP11-286N22.8 SWSAP1 INPP5B SLC24A4 TTC16 ZNF490 CD300LG MOGAT3 CTB-134H23.3 TSSC2 ZNF665 RP11-2I17.1 AL354828.2 ZNF843 NPFFR1 ARL11 NCR1 AC016712.1 ELOCP33 DAND5 LAIR1 CCDC27 SAG ZNF583
C1orf167 SLC25A45 CDC20B MTO1 OTUD6A ZBTB8B PCDHA9 MTND4P30 BEND2 CCDC81 OPRD1 RP11-270M14.1 CSF2RA RP11-331G2.6 CCR4 CA6 CFAP107 FAM221A ADGRD2 CCL5 ZNF674 WDR31 RP11-586D19.1 RP1-34L19.1 ASB18
HOATZ AKR1D1 RP11-346I3.2 EFCAB11 ZNF844 FBXO48 CD226 ZNF793 OR51E2 LCTL RNF125 DHODH MS4A10 IZUMO2 SLC19A4P RP11-583F2.1 RNF222 HAMP IL23R PTGES3L SSTR2 TMEM138 PAAF1 KCNA7 RPL29P25
PXMP4 HRH4 DCDC1 RP11-617J18.1 GOSR1 CFAP97D1 FRRS1L FAM74A4 KIR3DX1 TERB1 C2orf81 CRX USHBP1 CTD-2206N4.4 DNAL1 MRPS17P1 RP4-701O16.5 PRLHR NKAP PLEKHD1 LRRC2 RASGRP3 ZNF273 PRR19 CASP16P
SPP2 LRTOMT DNAAF6 CYP1A2 AMER3 SLC4A8 KCTD19 RP11-307A17.2 MORN3 HMGB1P8 PRR23C B3GNT6 MPLKIP AP4S1 L2HGDH CIDECP1 RP11-730A19.5 LRRC36 CDH18 P2RX7 MTND1P10 CSTL1 RAD51D PCDHGA6 AC012454.4
DRAXIN RP11-111M22.2 GFOD2 ZNF774 FCRL2 ZKSCAN3 IARS2P1 RSPH10B TSLIG3C KRTAP9-6 CEP126 CHST6 MTND2P12 GNRHR2 AC105339.1 IGSF6 RP11-77H9.1 BTBD7P1 AL354828.1 RP11-390M11.1 HAUS3 RP11-624J6.2 CDHR4 SLC25A16 RPS11P6
FFAR1 CTC-539A10.7 LRRC37A5P RP11-365F18.3 CTD-3105H18.14 NME6 USP8 DNAJC5B CACNG8 RP11-310N16.1 SLC13A5 CIROZ CCDC158 POU5F1B RP11-209M4.1 TPH1 TCEANC2 MOG ZNF169 XAGE5 TAF8 RP11-266L9.1 METTL21A KLHL33 FAM9C
ZNF99 CYP2B7P ZNF829 RSPH10B2 ATP1B4 CIMIP5 LYRM7 ELMOD1 RP11-386I23.1 TMEM236 HYPK PRR27 RASGRP4 SCIMP IHO1 SV2C SPATA31A7 ZNF470 ARSG FAAP24 SCAI RP1-296G17.3 SLIRP-OT1 TLCD2 ZNF788P
U2AF1L4 NOS2P3 AC111200.2 CEP43 TBC1D27P LPO ZNF383 SPIB MEI1 CTC-543D15.1 FAM9B ZNF568 MYCBPAP ZNF70 PRXL2C USP9YP3 PDE12 KRT42P NANOGP1 A1BG PSMD9 BCAS4 RP11-566K19.12 PPM1K RP11-44F14.1
ZBTB8A P2RX5-TAX1BP3 FBXL18 STRC ATP6V0A2 ATCAY NIM1K PLA2G2D GRM6 SLC27A5 COX18 NLRP8 GTF2IP11 POLN FCAR ZNF554 TPTE2P2 TRUB2 HNRNPA1P54 ZNF835 RNFT2 TCEANC KIF6 C1orf141 PNLIPRP1
